Organism: Bos taurus
Source: Gene Ontology annotations
Aspect: molecular function
Evidence codes: IEA electronic annotation

Genes annotated directly (1):
- TREX1 (three prime repair exonuclease 1): enables, IEA

GO term: adenyl deoxyribonucleotide binding
Binding to an adenyl deoxyribonucleotide, any compound consisting of adenosine esterified with (ortho)phosphate or an oligophosphate at any hydroxyl group on the deoxyribose moiety.
Identifier: GO:0032558
Parent terms: is a adenyl nucleotide binding; is a purine deoxyribonucleotide binding
